Disease: microcephaly, seizures, and developmental delay
Species: Homo sapiens
Database: Alliance of Genome Resources disease annotations
Description: A developmental and epileptic encephalopathy characterized by microcephaly, infantile onset of seizures and developmental delay that has material basis in homozygous or compound heterozygous mutation in the PNKP gene on chromosome 19q13.
Identifier: DOID:0080457
Synonyms: DEE10; developmental and epileptic encephalopathy 10; early infantile epileptic encephalopathy 10; EIEE10; MCSZ
Parent terms: is a early infantile epileptic encephalopathy; is a autosomal recessive disease; is a developmental and epileptic encephalopathy; is a microcephaly; is a visual epilepsy; is a Developmental Disabilities
Evidence codes: IAGP association of genotype and phenotype

Associated genes (1):
- PNKP (polynucleotide kinase 3'-phosphatase): implicated, IAGP
